Curated Gene Ontology annotations of one organism
Evidence codes: IC inferred by curator; IDA direct assay; IEP expression pattern

protein homotrimerization (biological process, GO:0070207)
- Q8GZP6 (11S globulin seed storage protein Ana o 2.0101): involved in, IDA PMID:21861454

seed maturation (biological process, GO:0010431)
- Q8GZP6: involved in, IEP PMID:14555856; involved in, IEP PMID:18558706; involved in, IEP PMID:21138244

nutrient reservoir activity (molecular function, GO:0045735)
- Q8GZP6: enables, IC PMID:14555856; enables, IC PMID:18558706; enables, IC PMID:21138244

Organism: Anacardium occidentale
